Organism: Homo sapiens
Source: Probes & Drugs

Targets (24):
- ABCB1 (ATP binding cassette subfamily B member 1): cellular pActivity 4.22
- ABL1 (ABL proto-oncogene 1, non-receptor tyrosine kinase): cellular pActivity 4.68
- ALOX5 (arachidonate 5-lipoxygenase): biochemical pActivity 5.41; cellular pActivity 6.28
- BCR (BCR activator of RhoGEF and GTPase): cellular pActivity 4.68
- CYP1A1 (cytochrome P450 family 1 subfamily A member 1): biochemical pActivity 6.24
- CYP1B1 (cytochrome P450 family 1 subfamily B member 1): biochemical pActivity 6.04
- FFP: biochemical pActivity 4.25
- GAA (alpha glucosidase): biochemical pActivity 4.95
- GFER (growth factor, augmenter of liver regeneration): biochemical pActivity 6.11
- HDAC6 (histone deacetylase 6): biochemical pActivity 6.26
- KDM4E (lysine demethylase 4E): biochemical pActivity 4.6
- KMT2A (lysine methyltransferase 2A): biochemical pActivity 4.8
- MAPK1 (mitogen-activated protein kinase 1): biochemical pActivity 4.4
- MAPT (microtubule associated protein tau): biochemical pActivity 4.88
- MEN1 (menin 1): biochemical pActivity 4.8
- NPC1 (NPC intracellular cholesterol transporter 1): biochemical pActivity 5.6
- NQO2 (N-ribosyldihydronicotinamide:quinone dehydrogenase 2): biochemical pActivity 5.29
- PPARA (peroxisome proliferator activated receptor alpha): agonist
- PTGS1 (prostaglandin-endoperoxide synthase 1): biochemical pActivity 6.16
- PTGS2 (prostaglandin-endoperoxide synthase 2): biochemical pActivity 5.65
- RAB9A (RAB9A, member RAS oncogene family): biochemical pActivity 5.5
- RORC (RAR related orphan receptor C): biochemical pActivity 5.22
- TRPA1 (transient receptor potential cation channel subfamily A member 1): cellular pActivity 5.28
- TTR (transthyretin): biochemical pActivity 5.46

Compound: PTEROSTILBENE
